adenoma
Caenorhabditis elegans, Alliance of Genome Resources disease annotations

A cell type benign neoplasm that is composed_of epithelial tissue in which tumor cells form glands or glandlike structures.

Identifier: DOID:657
Synonyms: acinar cell adenoma; acinic cell adenoma; adenomas; basal cell adenoma; Basal Cell Adenomas; Monomorphic Adenoma
Parent terms: is a cell type benign neoplasm; is a Glandular and Epithelial Neoplasms
Child terms with annotated genes: colorectal adenoma (23); hepatocellular adenoma (43); villous adenoma (1); colon adenoma (3); renal adenoma (1); pituitary adenoma (13); gastrointestinal adenoma (1); bile duct adenoma (1); lung adenoma (1); oxyphilic adenoma (1); adrenal adenoma (1); Islet Cell Adenoma (5); Adenomatous Polyps (16); Mesothelioma (25); Pancreatic Adenoma (6)
Evidence codes: IEA electronic annotation

Associated genes (8):
- cwn-1 (Protein Wnt-1): marker via orthology, IEA based on WNT4 (Hsa)
- C45B11.6 (Epoxide hydrolase): implicated via orthology, IEA based on EPHX1 (Hsa)
- maf-1 (Neural retina-specific leucine zipper protein): implicated via orthology, IEA based on MAFA (Hsa)
- alr-1 (Homeobox ARX homolog alr-1): implicated via orthology, IEA based on ALX4 (Hsa)
- apr-1 (Adenomatous polyposis coli protein;Adenomatous polyposis coli protein-related protein 1): implicated via orthology, IEA based on APC (Hsa)
- ncam-1 (NCAM (neural cell adhesion molecule) homolog): marker via orthology, IEA based on NCAM1 (Hsa)
- W01A11.1 (Epoxide hydrolase;Microsomal epoxide hydrolase): implicated via orthology, IEA based on EPHX1 (Hsa)
- ceh-53 (Homeobox domain-containing protein): implicated via orthology, IEA based on ALX4 (Hsa)

Further genes annotated to more specific terms (126):
aat-1 aat-2 aat-3 acr-10 acr-11 acr-14 acr-15 acr-16 acr-19 acr-25 acr-7 acr-9 adah-1 aipr-1 apc-2 ceh-2 cka-2 cki-1 cki-2 cone-1 cua-1 cyd-1 cyp-14A1 cyp-14A2 cyp-14A4
cyp-14A5 cyp-23A1 cyp-33A1 cyp-33B1 cyp-33C1 cyp-33C11 cyp-33C12 cyp-33C2 cyp-33C3 cyp-33C4 cyp-33C5 cyp-33C6 cyp-33C7 cyp-33C8 cyp-33C9 cyp-33E1 cyp-33E2 cyp-34A1 cyp-34A10 cyp-34A2 cyp-34A5 cyp-34A6 cyp-34A7 cyp-34A8 cyp-34A9
cyp-35A1 cyp-35A2 cyp-35A3 cyp-35A4 cyp-35A5 cyp-35B1 cyp-35B2 cyp-35B3 cyp-35C1 cyp-35D1 cyp-36A1 cyp-44A1 dach-1 daf-1 daf-9 dbl-1 eat-2 F56A4.3 F56A4.4 F59F5.3 fdgt-1 gpx-3 gpx-4 gpx-5 grd-1
grd-11 grd-2 grk-2 gsa-1 gst-1 gst-10 gst-23 gst-25 gst-41 hog-1 jmjd-3.2 jnk-1 jun-1 kin-1 kin-19 kin-20 let-23 let-60 lin-45 mes-2 met-1 mlh-1 nfm-1 npr-8 nth-1
ntr-1 ntr-2 plc-3 plr-1 ptc-1 ptc-3 ptp-2 qua-1 R09B5.11 R09H10.3 rac-2 rps-15 sdha-1 sdha-2 seld-1 sma-4 sma-6 trxr-1 usp-50 utx-1 wrt-1 wrt-4 wrt-7 wrt-8 Y45G12C.3
ZK697.8
